# Gm25302

Organism: Mus musculus
Source: miEAA, NPInter mature

microRNAs (3):
- mmu-miR-10a-5p
- mmu-miR-10b-5p
- mmu-miR-339-5p
